# nuclear stress granule (GO:0097165)

Organism: Homo sapiens
Source: miEAA, GO Annotations indirect mature

microRNAs (156):
hsa-miR-6873-5p, hsa-miR-552-3p, hsa-miR-10a-5p, hsa-miR-6795-5p, hsa-miR-5703, hsa-miR-4447, hsa-miR-106a-3p, hsa-miR-1305, hsa-miR-4753-3p, hsa-miR-513a-3p, hsa-miR-6804-5p, hsa-miR-4763-3p, hsa-miR-513c-3p, hsa-miR-6757-3p, hsa-miR-6868-5p, hsa-let-7g-5p, hsa-miR-6887-5p, hsa-miR-654-3p, hsa-miR-4472, hsa-miR-603, hsa-miR-562, hsa-miR-1321, hsa-miR-98-5p, hsa-miR-5698, hsa-miR-491-5p,
hsa-miR-4450, hsa-miR-4458, hsa-miR-7111-5p, hsa-miR-6733-5p, hsa-miR-149-3p, hsa-miR-4736, hsa-miR-1249-5p, hsa-miR-6514-5p, hsa-miR-383-3p, hsa-miR-5010-5p, hsa-miR-6857-5p, hsa-miR-30a-3p, hsa-let-7d-5p, hsa-miR-6763-5p, hsa-miR-202-3p, hsa-miR-33a-5p, hsa-miR-6870-5p, hsa-miR-30a-5p, hsa-miR-19a-5p, hsa-miR-6756-5p, hsa-miR-205-3p, hsa-miR-5093, hsa-miR-5585-3p, hsa-miR-4691-3p, hsa-miR-6797-3p,
hsa-miR-93-3p, hsa-miR-30d-3p, hsa-miR-4276, hsa-miR-6133, hsa-miR-877-3p, hsa-miR-7150, hsa-miR-8085, hsa-miR-4756-5p, hsa-miR-6809-3p, hsa-miR-3179, hsa-miR-4481, hsa-miR-6129, hsa-miR-3606-3p, hsa-miR-4434, hsa-miR-625-5p, hsa-miR-505-3p, hsa-miR-4677-3p, hsa-let-7a-5p, hsa-miR-8068, hsa-let-7i-5p, hsa-miR-3154, hsa-let-7e-5p, hsa-miR-6883-5p, hsa-miR-6076, hsa-miR-24-3p,
hsa-miR-6731-5p, hsa-miR-4728-5p, hsa-miR-16-5p, hsa-miR-3934-5p, hsa-miR-125a-3p, hsa-miR-4525, hsa-miR-4474-5p, hsa-miR-6825-5p, hsa-miR-5700, hsa-miR-3150a-3p, hsa-miR-25-3p, hsa-miR-211-3p, hsa-miR-122-5p, hsa-miR-7977, hsa-miR-6739-5p, hsa-miR-935, hsa-let-7f-5p, hsa-miR-30e-3p, hsa-miR-4723-5p, hsa-miR-153-5p, hsa-miR-6794-5p, hsa-miR-6785-5p, hsa-miR-627-3p, hsa-miR-760, hsa-miR-4510,
hsa-miR-6833-3p, hsa-miR-6130, hsa-miR-6782-5p, hsa-miR-194-3p, hsa-miR-4500, hsa-miR-4739, hsa-miR-5681a, hsa-miR-3688-3p, hsa-miR-26b-5p, hsa-miR-624-5p, hsa-miR-1296-3p, hsa-miR-92b-3p, hsa-miR-4424, hsa-miR-4768-5p, hsa-miR-6878-5p, hsa-miR-504-3p, hsa-miR-4284, hsa-miR-940, hsa-miR-8082, hsa-miR-431-3p, hsa-miR-1275, hsa-miR-92a-2-5p, hsa-miR-193b-3p, hsa-let-7b-5p, hsa-miR-9-5p,
hsa-miR-4679, hsa-miR-7845-5p, hsa-miR-744-5p, hsa-miR-3074-3p, hsa-let-7c-5p, hsa-miR-6832-3p, hsa-miR-4745-5p, hsa-miR-203a-3p, hsa-miR-8076, hsa-miR-15a-5p, hsa-miR-331-3p, hsa-miR-4665-5p, hsa-miR-1343-5p, hsa-miR-764, hsa-miR-3157-5p, hsa-miR-149-5p, hsa-miR-498-5p, hsa-miR-3153, hsa-miR-939-5p, hsa-miR-6797-5p, hsa-miR-3175, hsa-miR-6770-5p, hsa-miR-1207-5p, hsa-miR-6127, hsa-miR-4716-3p,
hsa-miR-4516, hsa-miR-1-3p, hsa-miR-6766-5p, hsa-miR-1229-3p, hsa-miR-4534, hsa-miR-5693
